# TG(24:0/18:3(6Z,9Z,12Z)/20:2n6)

Organism: Homo sapiens
Source: Harmonizome dataset HMDB Metabolites of Enzymes
Set type: metabolite
Association: protein-metabolite associations by manual literature curation
Measurement: association by literature curation

Genes (34):
- APOA1 (apolipoprotein A1)
- APOA4 (apolipoprotein A4)
- APOA5 (apolipoprotein A5)
- APOB (apolipoprotein B)
- APOC3 (apolipoprotein C3)
- APOE (apolipoprotein E)
- CD36 (CD36 molecule (CD36 blood group))
- CEL (carboxyl ester lipase)
- CES1 (carboxylesterase 1)
- CETP (cholesteryl ester transfer protein)
- CPT1A (carnitine palmitoyltransferase 1A)
- CPT1B (carnitine palmitoyltransferase 1B)
- CPT2 (carnitine palmitoyltransferase 2)
- DGAT1 (diacylglycerol O-acyltransferase 1)
- DGAT2 (diacylglycerol O-acyltransferase 2)
- LIPA (lipase A, lysosomal acid type)
- LIPC (lipase C, hepatic type)
- LIPE (lipase E, hormone sensitive type)
- LIPF (lipase F, gastric type)
- LIPG (lipase G, endothelial type)
- LPL (lipoprotein lipase)
- MGLL (monoglyceride lipase)
- MOGAT1 (monoacylglycerol O-acyltransferase 1)
- MOGAT2 (monoacylglycerol O-acyltransferase 2)
- MOGAT3 (monoacylglycerol O-acyltransferase 3)
- MTTP (microsomal triglyceride transfer protein)
- P4HB (prolyl 4-hydroxylase subunit beta)
- PLB1 (phospholipase B1)
- PNLIP (pancreatic lipase)
- PNLIPRP1 (pancreatic lipase related protein 1)
- PNLIPRP2 (pancreatic lipase related protein 2 (gene/pseudogene))
- PNPLA3 (patatin like domain 3, 1-acylglycerol-3-phosphate O-acyltransferase)
- PNPLA4 (patatin like domain 4, phospholipase and triacylglycerol lipase)
- SLC27A1 (solute carrier family 27 member 1)

Link: http://www.hmdb.ca/metabolites/HMDB47400
